# neurotrophin receptor activity

Organism: Sus scrofa
Source: Gene Ontology annotations
Aspect: molecular function
Evidence codes: IBA biological aspect of ancestor; IEA electronic annotation

Combining with a neurotrophin, any of a family of growth factors that prevent apoptosis in neurons and promote nerve growth, and transmitting the signal to initiate a change in cell activity.

Genes annotated directly (3):
- NTRK2 (neurotrophic receptor tyrosine kinase 2): enables, IEA
- NTRK3 (neurotrophic receptor tyrosine kinase 3): enables, IEA; IBA
- NTRK1 (neurotrophic receptor tyrosine kinase 1): enables, IEA; IBA

Identifier: GO:0005030
Parent terms: is a signaling receptor activity
Child terms with annotated genes: nerve growth factor receptor activity (1); brain-derived neurotrophic factor receptor activity (1)
